PMC5150411 F1
Homo sapiens, Enrichr library PFOCR Pathways 2023

Study: PMC5150411
Set type: genes read from a pathway figure of a published paper
Resource: https://pfocr.wikipathways.org/

Genes (10):
CAD, GAPDH, GAPDH-PS15, GCK, HBD, HPR, MTHFR, MTR, RPE, TKT
